CNOT7 (CCR4-NOT transcription complex subunit 7)
Homo sapiens, RegNetwork

Targets (13):
- TOB1 (transducer of ERBB2, 1)
- CDK2 (cyclin dependent kinase 2)
- PMP22 (peripheral myelin protein 22)
- BTG3 (BTG anti-proliferation factor 3)
- BTG2 (BTG anti-proliferation factor 2)
- CDK4 (cyclin dependent kinase 4)
- CNOT6 (CCR4-NOT transcription complex subunit 6)
- TOB2 (transducer of ERBB2, 2)
- BTG1 (BTG anti-proliferation factor 1)
- MSMB (microseminoprotein beta)
- CDK1 (cyclin dependent kinase 1)
- PABPC1 (poly(A) binding protein cytoplasmic 1)
- CDK6 (cyclin dependent kinase 6)
